Organism: Mus musculus
Source: miEAA, miRTarBase mature

microRNAs (1):
mmu-miR-34b-5p

microRNA set: Tesk1
